microRNA set: TSPAN10
Species: Homo sapiens
Database: miEAA, miRTarBase mature

microRNAs (4):
hsa-miR-6869-3p hsa-miR-8072 hsa-miR-3960 hsa-miR-4467
